Disease: familial partial lipodystrophy type 5
Species: Rattus norvegicus
Database: Rat Genome Database disease ontology annotations
Description: A familial partial lipodystrophy characterized by autosomal recessive inheritance that has material basis in mutation in the CIDEC gene on chromosome 3p25.
Identifier: DOID:0070203
Synonyms: CIDEC-RELATED CONDITION; CIDEC-RELATED FAMILIAL PARTIAL LIPODYSTROPHY; CIDEC-related FPLD; familial partial lipodystrophy associated with CIDEC mutations; FPLD5; LIPODYSTROPHY, FAMILIAL PARTIAL, TYPE 5
Parent terms: is a familial partial lipodystrophy; is a autosomal recessive disease
Evidence codes: ISO sequence orthology

Genes annotated directly (1):
- Cidec (cell death-inducing DFFA-like effector c): ISO from OMIM; ISO from ClinVar PMID:25741868
